Organism: Homo sapiens
Source: Probes & Drugs

Targets (4):
- NR3C1 (nuclear receptor subfamily 3 group C member 1): biochemical pActivity 9.7
- PGR (progesterone receptor): biochemical pActivity 5.85
- AR (androgen receptor): biochemical pActivity 6.54
- NR3C2 (nuclear receptor subfamily 3 group C member 2): biochemical pActivity 6.01

Compound: PD093499
